Organism: Rattus norvegicus
Source: Rat Genome Database disease ontology annotations
Evidence codes: ISO sequence orthology

Genes annotated directly (1):
- Ints11 (integrator complex subunit 11): ISO from OMIM; ISO from ClinVar PMID:25741868

Disease: neurodevelopmental disorder with motor and language delay, ocular defects, and brain abnormalities
An autosomal recessive intellectual developmental disorder that is characterized by the onset of features in infancy or early childhood and that has material basis in homozygous or compound heterozygous mutation in the INTS11 gene on chromosome 1p36.
Identifier: DOID:0081387
Synonyms: NEDMLOB
Parent terms: is a autosomal recessive intellectual developmental disorder
